microRNA set: granulocyte differentiation (GO:0030851)
Species: Mus musculus
Database: miEAA, GO Annotations indirect mature

microRNAs (31):
mmu-miR-101a-3p, mmu-miR-101b-3p, mmu-miR-124-3p, mmu-miR-126a-3p, mmu-miR-126a-5p, mmu-miR-129-5p, mmu-miR-144-3p, mmu-miR-145b, mmu-miR-155-5p, mmu-miR-15a-5p, mmu-miR-1897-5p, mmu-miR-200b-3p, mmu-miR-3065-5p, mmu-miR-329-3p, mmu-miR-335-3p, mmu-miR-340-5p, mmu-miR-350-3p, mmu-miR-362-3p, mmu-miR-425-5p, mmu-miR-452-5p, mmu-miR-466d-5p, mmu-miR-466i-3p, mmu-miR-466i-5p, mmu-miR-466k, mmu-miR-466l-5p,
mmu-miR-466m-3p, mmu-miR-466o-3p, mmu-miR-467e-5p, mmu-miR-467h, mmu-miR-5101, mmu-miR-690
